# Short nose (part 2 of 2)

Organism: Homo sapiens
Source: Human Phenotype Ontology gene annotations

Distance from nasion to subnasale more than two standard deviations below the mean, or alternatively, an apparently decreased length from the nasal root to the nasal tip.

Genes with this phenotype in their diseases, continued:
- DLL1: Microform holoprosencephaly (ORPHA:280200, occasional)
- FOXP1: FOXP1 Syndrome (ORPHA:391372, frequent); intellectual disability-severe speech delay-mild dysmorphism syndrome (OMIM:613670, 1/3)
- NFIA: brain malformations with or without urinary tract defects (OMIM:613735)
- FAM20C: Osteosclerotic bone dysplasia (ORPHA:1832, frequent); lethal osteosclerotic bone dysplasia (OMIM:259775)
- PEPD: prolidase deficiency (OMIM:170100)
- DPF2: Coffin-Siris syndrome (ORPHA:1465, frequent)
- DDX3X: Toriello-Carey syndrome (ORPHA:3338, very frequent)
- PAICS: PHOSPHORIBOSYLAMINOIMIDAZOLE CARBOXYLASE DEFICIENCY (OMIM:619859, 2/2)
- CD96: C syndrome (OMIM:211750); C syndrome (ORPHA:1308, very frequent)
- SMAD2: congenital heart defects, multiple types, 8, with or without heterotaxy (OMIM:619657, 1/3)
- BAZ1B: Williams syndrome (ORPHA:904, very frequent)
- PPP1R15B: Primary microcephaly-mild intellectual disability-young-onset diabetes syndrome (ORPHA:391408, occasional)
- CREBBP (CREB binding lysine acetyltransferase): Menke-Hennekam syndrome 1 (OMIM:618332, 12/24); Menke-Hennekam syndrome (ORPHA:592574, frequent)
- RBMX: Severe X-linked intellectual disability, Gustavson type (ORPHA:3078, occasional)
- NIPBL: Cornelia de Lange syndrome 1 (OMIM:122470, 9/11); Cornelia de Lange syndrome (ORPHA:199, very frequent)
- LIMK1 (LIM domain kinase 1): Williams syndrome (ORPHA:904, very frequent)
- COX7B: linear skin defects with multiple congenital anomalies 2 (OMIM:300887, occasional)
- CEP57: mosaic variegated aneuploidy syndrome 2 (OMIM:614114, 1/1)
- JKAMP: neurodevelopmental disorder with seizures and impaired intellectual and language development (OMIM:621533, 2/2)
- GLI3: Pallister-Hall syndrome (ORPHA:672, frequent); Pallister-Hall syndrome (OMIM:146510)
- KIF7: acrocallosal syndrome (OMIM:200990, frequent)
- PDE4D: PDE4D haploinsufficiency syndrome (ORPHA:439822, very frequent); Acrodysostosis (ORPHA:950, very frequent); acrodysostosis 2 with or without hormone resistance (OMIM:614613, 4/4)
- DYRK1A: DYRK1A-related intellectual disability syndrome due to 21q22.13q22.2 microdeletion (ORPHA:268261, occasional)
- SMARCA2: intellectual disability-sparse hair-brachydactyly syndrome (OMIM:601358, 1/3)
- B3GALT6: B3GALT6-related spondylodysplastic Ehlers-Danlos syndrome (ORPHA:536467, frequent)
- MYMK: Carey-Fineman-Ziter syndrome (ORPHA:1358, very frequent)
- FUT8: congenital disorder of glycosylation with defective fucosylation 1 (OMIM:618005, 1/3)
- COL11A2: fibrochondrogenesis 2 (OMIM:614524, 2/2)
- RPS6KA3: Coffin-Lowry syndrome (OMIM:303600, 1/1)
- BUB1B: mosaic variegated aneuploidy syndrome 1 (OMIM:257300)
- NEXMIF: X-linked intellectual disability, Cantagrel type (OMIM:300912, 2/7); X-linked intellectual disability, Cantagrel type (ORPHA:85277, very frequent)
- PGAP3: hyperphosphatasia with impaired intellectual development syndrome 4 (OMIM:615716, 5/5)
- FGFR2: Pfeiffer syndrome (OMIM:101600); Pfeiffer syndrome type 3 (ORPHA:93260, very frequent); Pfeiffer syndrome type 1 (ORPHA:93258, very frequent); 1 more
- SC5D: Lathosterolosis (ORPHA:46059, frequent); lathosterolosis (OMIM:607330, 1/2)
- ADAMTSL2: geleophysic dysplasia 1 (OMIM:231050, 11/16); Geleophysic dysplasia (ORPHA:2623, frequent)
- COL11A1: fibrochondrogenesis 1 (OMIM:228520); Marshall syndrome (ORPHA:560, very frequent); Marshall syndrome (OMIM:154780, 9/9)
- DPYSL5: 3C syndrome (ORPHA:7, frequent)
- ECE1: Hirschsprung disease, cardiac defects, and autonomic dysfunction (OMIM:613870, 1/1)
- RIPK4: Bartsocas-Papas syndrome 1 (OMIM:263650, 1/1); Bartsocas-Papas syndrome (ORPHA:1234, frequent)
- ADAT3: Intellectual disability-strabismus syndrome (ORPHA:363528, occasional)
- FAR1: Fatty acyl-CoA reductase 1 deficiency (ORPHA:438178, occasional)
- PTCH1: Microform holoprosencephaly (ORPHA:280200, occasional); holoprosencephaly 7 (OMIM:610828, 1/4); Monosomy 9q22.3 syndrome (ORPHA:77301, frequent)
- GBA1: Gaucher disease perinatal lethal (OMIM:608013)
- UBR1: Johanson-Blizzard syndrome (ORPHA:2315, very frequent)
- KMT2A: Wiedemann-Steiner syndrome (ORPHA:319182, occasional)
- PAFAH1B1: 17p13.3 microduplication syndrome (ORPHA:217385, very frequent); Miller-Dieker syndrome (ORPHA:531, very frequent)
- POR: Congenital adrenal hyperplasia due to cytochrome P450 oxidoreductase deficiency (ORPHA:95699, occasional)
- DIS3L2: Perlman syndrome (ORPHA:2849, very frequent)
- CLP1: pontocerebellar hypoplasia type 10 (OMIM:615803)
- CHSY1: Temtamy preaxial brachydactyly syndrome (ORPHA:363417, occasional)
- FGD1: Aarskog-Scott syndrome, X-linked (OMIM:305400, 14/16)
- BCAP31 (B cell receptor associated protein 31): CADDS (ORPHA:369942, occasional)
- LIFR: Stüve-Wiedemann syndrome 1 (OMIM:601559)
- PUS1: Mitochondrial myopathy and sideroblastic anemia (ORPHA:2598, frequent)
- ELN: Williams syndrome (ORPHA:904, very frequent); Williams-Beuren syndrome (OMIM:194050, frequent)
- STAMBP: microcephaly-capillary malformation syndrome (OMIM:614261)
- SOX4: Coffin-Siris syndrome 10 (OMIM:618506, 1/4); Coffin-Siris syndrome (ORPHA:1465, frequent)
- CRIPTO: Microform holoprosencephaly (ORPHA:280200, occasional)
- GAS1: Microform holoprosencephaly (ORPHA:280200, occasional)
- LRP2: Donnai-Barrow syndrome (ORPHA:2143, very frequent); Donnai-Barrow syndrome (OMIM:222448, 9/11)
- ZPR1: growth restriction, hypoplastic kidneys, alopecia, and distinctive facies (OMIM:619321, 4/4)
- NALCN: hypotonia, infantile, with psychomotor retardation and characteristic facies 1 (OMIM:615419, 2/2)
- TRMT10A: Primary microcephaly-mild intellectual disability-young-onset diabetes syndrome (ORPHA:391408, occasional)
- MADD: deeah syndrome (OMIM:619004, 3/12); neurodevelopmental disorder with dysmorphic facies, impaired speech, and hypotonia (OMIM:619005, 1/9)
- ZMPSTE24: Mandibuloacral dysplasia with type B lipodystrophy (ORPHA:90154, frequent); mandibuloacral dysplasia with type B lipodystrophy (OMIM:608612, 1/1)
- CNTNAP2: cortical dysplasia-focal epilepsy syndrome (OMIM:610042, 1/8)
- FLI1: Jacobsen syndrome (ORPHA:2308, frequent)
- ROR2: Autosomal recessive Robinow syndrome (ORPHA:1507, very frequent); autosomal recessive Robinow syndrome (OMIM:268310, 22/22)
- AGA: Aspartylglucosaminuria (ORPHA:93, very frequent)
- LTBP3: Acromicric dysplasia (ORPHA:969, very frequent); Geleophysic dysplasia (ORPHA:2623, frequent)
- ALDH6A1: methylmalonate semialdehyde dehydrogenase deficiency (OMIM:614105, 1/1)
- TMCO1: craniofacial dysmorphism, skeletal anomalies, and impaired intellectual development 1 (OMIM:213980, 11/11); Cerebrofaciothoracic dysplasia (ORPHA:1394, frequent)
- DDR2: spondyloepimetaphyseal dysplasia-short limb-abnormal calcification syndrome (OMIM:271665)
- ABCD1: CADDS (ORPHA:369942, occasional)
- SLC25A24: Fontaine progeroid syndrome (OMIM:612289)
- CDCA7: immunodeficiency-centromeric instability-facial anomalies syndrome 3 (OMIM:616910)
- EXTL3: Skeletal dysplasia-T-cell immunodeficiency-developmental delay syndrome (ORPHA:508533, frequent); immunoskeletal dysplasia with neurodevelopmental abnormalities (OMIM:617425, 1/1)
- IARS2: cataract-growth hormone deficiency-sensory neuropathy-sensorineural hearing loss-skeletal dysplasia syndrome (OMIM:616007, 1/1)
- RPS7: Diamond-Blackfan anemia 8 (OMIM:612563)
- COL2A1: Stickler syndrome type 1 (ORPHA:90653, very frequent)
- SMARCB1: Coffin-Siris syndrome (ORPHA:1465, frequent)
- POLA1: X-linked intellectual disability, van Esch type (OMIM:301030, 1/9)
- INPPL1: opsismodysplasia (OMIM:258480, 9/9); Opsismodysplasia (ORPHA:2746, very frequent)
- NPR2: acromesomelic dysplasia 1, Maroteaux type (OMIM:602875)
- MYMX: Carey-Fineman-Ziter syndrome (ORPHA:1358, very frequent)
- GLI2: Microform holoprosencephaly (ORPHA:280200, occasional); holoprosencephaly 9 (OMIM:610829, 1/4)
- RAB3GAP2: Warburg micro syndrome 2 (OMIM:614225, 1/1); Micro syndrome (ORPHA:2510, very frequent)
- ATXN7L3: Harel-Tora neurodevelopmental syndrome (OMIM:621377, 1/9)
- ARID2: Coffin-Siris syndrome 6 (OMIM:617808, 1/2); Coffin-Siris syndrome (ORPHA:1465, frequent)
- TBC1D20: Micro syndrome (ORPHA:2510, very frequent)
- AVP: neurohypophyseal diabetes insipidus (OMIM:125700)
- RAD21: Cornelia de Lange syndrome 4 (OMIM:614701, 1/3); Cornelia de Lange syndrome (ORPHA:199, very frequent)
- HNRNPK: Au-Kline syndrome (OMIM:616580, 1/2)
- ZNF699: DEGCAGS syndrome (OMIM:619488, 2/13)
- SMC1A: developmental and epileptic encephalopathy, 85, with or without midline brain defects (OMIM:301044, 1/1); Cornelia de Lange syndrome (ORPHA:199, very frequent)
- RSPRY1 (ring finger and SPRY domain containing 1): Progressive spondyloepimetaphyseal dysplasia-short stature-short fourth metatarsals-intellectual disability syndrome (ORPHA:457395, very frequent); progressive spondyloepimetaphyseal dysplasia-short stature-short fourth metatarsals-intellectual disability syndrome (OMIM:616723, 1/1)
- GTF3C3: neurodevelopmental disorder with dysmorphic facies, brain anomalies, and seizures (OMIM:621201, 2/2)
- BLTP1: Alkuraya-Kucinskas syndrome (OMIM:617822)
- YARS2: Mitochondrial myopathy and sideroblastic anemia (ORPHA:2598, frequent)
- GPC3: Simpson-Golabi-Behmel syndrome (ORPHA:373, frequent); Simpson-Golabi-Behmel syndrome type 1 (OMIM:312870, 2/7)
- SMARCD1: Coffin-Siris syndrome (ORPHA:1465, frequent)
- MOCS2 (molybdenum cofactor synthesis 2): sulfite oxidase deficiency due to molybdenum cofactor deficiency type B1 (OMIM:252160)
- TRIO: intellectual developmental disorder, autosomal dominant 44, with microcephaly (OMIM:617061, 1/14); Micrognathia-recurrent infections-behavioral abnormalities-mild intellectual disability syndrome (ORPHA:476126, occasional)
- TBL2: Williams syndrome (ORPHA:904, very frequent)
- TRIP11: Odontochondrodysplasia (ORPHA:166272, occasional); Achondrogenesis type 1A (ORPHA:93299, very frequent); achondrogenesis type IA (OMIM:200600, 1/1)
- RAB3GAP1: Micro syndrome (ORPHA:2510, very frequent)
- GNB2: neurodevelopmental disorder with hypotonia and dysmorphic facies (OMIM:619503, 1/12)
- HUWE1: intellectual developmental disorder, X-linked, syndromic, Turner type (OMIM:309590, 8/21)
- INTS1: neurodevelopmental disorder with cataracts, poor growth, and dysmorphic facies (OMIM:618571, 1/5)
- POU1F1: pituitary hormone deficiency, combined, 1 (OMIM:613038)
- ERCC2: trichothiodystrophy 1, photosensitive (OMIM:601675)
- SCN4A: congenital myopathy 22B (OMIM:620369, 2/10)
- LRRC8C: telangiectasia, impaired intellectual development, microcephaly, metaphyseal dysplasia, eye abnormalities, and short stature (OMIM:621056, 2/2)
- SLC12A6: agenesis of the corpus callosum with peripheral neuropathy (OMIM:218000, 1/3)
- ABL1: congenital heart defects and skeletal malformations syndrome (OMIM:617602)
- RFX7 (regulatory factor X7): intellectual developmental disorder, autosomal dominant 71, with behavioral abnormalities (OMIM:620330, 1/14)
- ZSWIM6: neurodevelopmental disorder with movement abnormalities, abnormal gait, and autistic features (OMIM:617865)
- SHH: Microform holoprosencephaly (ORPHA:280200, occasional)
- VPS37D: Williams syndrome (ORPHA:904, very frequent)
- GPC4: Simpson-Golabi-Behmel syndrome (ORPHA:373, frequent)
- ANTXR1: GAPO syndrome (OMIM:230740, 4/4)
- MPLKIP: trichothiodystrophy 4, nonphotosensitive (OMIM:234050, occasional)
- AGO1: neurodevelopmental disorder with language delay and behavioral abnormalities, with or without seizures (OMIM:620292)
- ADNP: ADNP-related multiple congenital anomalies - intellectual disability - autism spectrum disorder (OMIM:615873, 32/73)
- FZD2 (frizzled class receptor 2): Autosomal dominant Robinow syndrome (ORPHA:3107, very frequent); Autosomal dominant omodysplasia (ORPHA:93328, frequent)
- GLUL: congenital brain dysgenesis due to glutamine synthetase deficiency (OMIM:610015, 1/2)
- ACTB (actin beta): Baraitser-Winter syndrome 1 (OMIM:243310)
- SPOP: neurodevelopmental disorder with microcephaly and dysmorphic facies (OMIM:618828, 1/2)
- FLNB: spondylocarpotarsal synostosis syndrome (OMIM:272460); atelosteogenesis type I (OMIM:108720)
- PAK3: intellectual developmental disorder, X-linked 30 (OMIM:300558, 2/2)
- FOXH1: Microform holoprosencephaly (ORPHA:280200, occasional)
- SIN3A: chromosome 15q24 deletion syndrome (OMIM:613406, 1/11)
- NAA10: Ogden syndrome (OMIM:300855, 2/8)
- ATRX: alpha-thalassemia/impaired intellectual development syndrome, X-linked (OMIM:301040)
- TAPT1: complex lethal osteochondrodysplasia (OMIM:616897)
- RBSN: Kariminejad neurodevelopmental syndrome (OMIM:620937, 1/1)
- ARID1B: Coffin-Siris syndrome (ORPHA:1465, frequent)
- NARS2: DEND syndrome (ORPHA:79134, occasional)
- ABCC8: DEND syndrome (ORPHA:79134, occasional)
- DCPS: Al-Raqad syndrome (OMIM:616459, 3/3)
- YWHAE (tyrosine 3-monooxygenase/tryptophan 5-monooxygenase activation protein epsilon): 17p13.3 microduplication syndrome (ORPHA:217385, very frequent); Miller-Dieker syndrome (ORPHA:531, very frequent)
- PIGV: hyperphosphatasia with impaired intellectual development syndrome 1 (OMIM:239300)
- NFIX: Marshall-Smith syndrome (OMIM:602535, 22/28); Marshall-Smith syndrome (ORPHA:561, frequent); Malan overgrowth syndrome (OMIM:614753, 1/2)
- PLAA: PLAA-associated neurodevelopmental disorder (ORPHA:521426, frequent); neurodevelopmental disorder with progressive microcephaly, spasticity, and brain anomalies (OMIM:617527, 1/7)
- PARS2: developmental and epileptic encephalopathy, 75 (OMIM:618437)
- KICS2: autosomal recessive intellectual developmental disorder 83 (OMIM:621100, 2/6)
- RECQL4: Rothmund-Thomson syndrome type 2 (OMIM:268400); Baller-Gerold syndrome (ORPHA:1225, frequent)
- PIGO: hyperphosphatasia with impaired intellectual development syndrome 2 (OMIM:614749, 3/3)
- PGAP2: hyperphosphatasia with impaired intellectual development syndrome 3 (OMIM:614207, 1/2)
- BRD4 (bromodomain containing 4): Cornelia de Lange syndrome 6 (OMIM:620568, 10/12); Cornelia de Lange syndrome (ORPHA:199, very frequent)
- TMEM94: intellectual developmental disorder with cardiac defects and dysmorphic facies (OMIM:618316, 8/10)
- SON: ZTTK syndrome (OMIM:617140, 1/1); ZTTK syndrome (ORPHA:500150, occasional)
- CHST14: Musculocontractural Ehlers-Danlos syndrome (ORPHA:2953, very frequent); Ehlers-Danlos syndrome, musculocontractural type 1 (OMIM:601776, 5/5)
- CASK: syndromic X-linked intellectual disability Najm type (OMIM:300749); X-linked intellectual disability, Najm type (ORPHA:163937, frequent)
- KMT2D: Kabuki syndrome 1 (OMIM:147920, 2/2)
- SETBP1: Schinzel-Giedion midface retraction syndrome (OMIM:269150); Schinzel-Giedion syndrome (ORPHA:798, very frequent)
- METTL27: Williams syndrome (ORPHA:904, very frequent)
- HIC1: Miller-Dieker syndrome (ORPHA:531, very frequent)
- FBN1: geleophysic dysplasia 2 (OMIM:614185); Acromicric dysplasia (ORPHA:969, very frequent); Geleophysic dysplasia (ORPHA:2623, frequent)
- CILK1: Cranioectodermal dysplasia 6 (OMIM:621337, 1/1)
- PAM16: autosomal recessive spondylometaphyseal dysplasia, Megarbane type (OMIM:613320)
- PURA (purine rich element binding protein A): Severe neonatal hypotonia-seizures-encephalopathy syndrome due to 5q31.3 microdeletion (ORPHA:314655, occasional)
- COG8: COG8-congenital disorder of glycosylation (OMIM:611182, 1/4)
- DVL3: Autosomal dominant Robinow syndrome (ORPHA:3107, very frequent); autosomal dominant Robinow syndrome 3 (OMIM:616894, 4/4)
- CANT1: Desbuquois dysplasia 1 (OMIM:251450)
- ATP6V0A2: autosomal recessive cutis laxa type 2A (OMIM:219200); Autosomal recessive cutis laxa type 2, classic type (ORPHA:357074, very frequent)

Genes in whose patients this phenotype was looked for and not seen (2):
- MAU2 : Cornelia de Lange syndrome 7 (OMIM:621570, 0/1)
- ZRSR2 (zinc finger CCCH-type, RNA binding motif and serine/arginine rich 2): orofaciodigital syndrome 21 (OMIM:301132, 0/6)

Identifier: HP:0003196
Synonyms: Decreased length of nose; Hypoplastic nose; Nasal hypoplasia; Shortened nose
Parent terms: is a Abnormal nasal morphology
